Disease: familial erythrocytosis 8
Species: Saccharomyces cerevisiae S288C
Database: Alliance of Genome Resources disease annotations
Description: A primary polycythemia characterized by erythrocytosis and in some cases hemolytic anemia that has material basis in homozygous or compound heterozygous mutation in the BPGM gene on chromosome 7q33.
Identifier: DOID:0111630
Synonyms: Bisphosphoglycerate Mutase Deficiency; BISPHOSPHOGLYCEROMUTASE DEFICIENCY; BPGM DEFICIENCY; DEFICIENCY OF BISPHOSPHOGLYCERATE MUTASE; diphosphoglycerate mutase deficiency of erythrocyte; DPGM deficiency
Parent terms: is a primary polycythemia; is a inherited metabolic disorder
Evidence codes: IEA electronic annotation

Associated genes (3):
- GPM2 (phosphoglycerate mutase family protein GPM2): implicated via orthology, IEA based on BPGM (Hsa)
- GPM1 (phosphoglycerate mutase GPM1): implicated via orthology, IEA based on BPGM (Hsa)
- GPM3 (phosphoglycerate mutase family protein GPM3): implicated via orthology, IEA based on BPGM (Hsa)
